Organism: Xenopus tropicalis
Source: Alliance of Genome Resources disease annotations
Evidence codes: IEA electronic annotation

Associated genes (1):
- il6st (interleukin 6 cytokine family signal transducer): implicated via orthology, IEA based on IL6ST (Hsa)

Disease: immunodeficiency 94
A primary immunodeficiency disease that is characterized by lymphadenopathy, autoinflammation, immunodeficiency with hypogammaglobulinemia, and dysmorphic facial features and that has material basis in heterozygous gain-of-function mutation in the IL6ST gene on chromosome 5q11.
Identifier: DOID:0061064
Synonyms: IMD94; immunodeficiency 94 with autoinflammation and dysmorphic facies
Parent terms: is a autosomal dominant disease; is a Facies; is a Lymphadenopathy; is a Hereditary Autoinflammatory Diseases
